Organism: Canis lupus familiaris
Source: Gene Ontology annotations
Aspect: biological process
Evidence codes: IEA electronic annotation

Genes annotated directly: involved in, IEA (4):
DAG1, LAMA1, LRP4, MUSK

GO term: positive regulation of skeletal muscle acetylcholine-gated channel clustering
Any process that activates or increases the frequency, rate or extent of skeletal muscle acetylcholine-gated channel clustering.
Identifier: GO:1904395
Synonyms: positive regulation of skeletal muscle AChR clustering; positive regulation of skeletal muscle nicotinic acetylcholine receptor clustering; up regulation of skeletal muscle acetylcholine-gated channel clustering; up regulation of skeletal muscle AChR clustering; up regulation of skeletal muscle nicotinic acetylcholine receptor clustering; up-regulation of skeletal muscle acetylcholine-gated channel clustering
Parent terms: is a positive regulation of receptor clustering; is a regulation of skeletal muscle acetylcholine-gated channel clustering
Regulates: positively regulates skeletal muscle acetylcholine-gated channel clustering
